Disease: pleomorphic adenoma
Species: Homo sapiens
Database: Alliance of Genome Resources disease annotations
Description: A gastrointestinal system benign neoplasm that is a located in the salivary glands.
Identifier: DOID:452
Synonyms: chondroid syringoma; chondroid syringomas; mixed salivary gland tumor; mixed tumor of the salivary gland; pleomorphic adenomas; pleomorphic salivary gland adenoma
Parent terms: is a gastrointestinal system benign neoplasm; is a adenoma; is a Salivary Gland Neoplasms; is a Complex and Mixed Neoplasms
Evidence codes: IAGP association of genotype and phenotype

Associated genes (1):
- PLAG1 (PLAG1 zinc finger): implicated, IAGP PMID:10029085; IAGP
